Gene list: Eukaryotic translation initiation factor 2 complex
Species: Homo sapiens
Database: Enrichr library Jensen COMPARTMENTS
Set type: proteins located in a subcellular compartment
Resource: http://compartments.jensenlab.org/

Genes (183):
18S, ABCB5, ABCE1, ABCF1, AGO1, AKT1, ARIH1, ASNS, ATF3, ATF4, ATF5, ATF6, ATL2, ATXN10, BAG3, BAG5, BCAP29, BEX1, BEX2, BZW2, CALR, CASP12, CASP3, CASP4, CDC123,
CDNF, CEBPB, CELF1, CNGB3, CPNE6, CSDE1, CSN2, CSNK2A1, CSNK2A2, CYP26B1, DCD, DDIT3, DECR1, DEGS1, DENR, DHFR, DHX29, DKFZP686D09174, DMBX1, DNAJC3, DUSP2, EEF1A1, EEF1B2, EEF1E1, EEF2,
EEF2K, EEFSEC, EIF1, EIF1AX, EIF1AY, EIF2AK1, EIF2AK2, EIF2AK3, EIF2AK4, EIF2B1, EIF2B2, EIF2B3, EIF2B4, EIF2B5, EIF2D, EIF2S1, EIF2S2, EIF2S3, EIF3A, EIF3B, EIF3C, EIF3G, EIF3I, EIF3J, EIF3L,
EIF4A1, EIF4A2, EIF4B, EIF4E, EIF4EBP1, EIF4G1, EIF4G3, EIF4H, EIF5, EIF5A, EIF5B, EIF6, ELF2, EMC10, ERN1, FGF21, GCDH, GCN1, GPSM3, GTPBP4, HARS1, HARS2, HIVEP3, HSA-MIR-145-3P, HSA-MIR-146A-3P,
HSA-MIR-192-3P, HSA-MIR-223-5P, HSA-MIR-374A-5P, HSA-MIR-505-3P, HSP90AA1, HSP90B1, HSPA4, HSPA5, IFIT1, IFRD1, IGLL1, IMPACT, INS, KCNF1, MAP3K3, MAPK8, MARS1, METAP2, MIR449A, MIR7-3HG, MMGT1, MTIF2, MTOR, NCK1, NGDN,
NRF1, OLA1, OPTC, OTUB1, P4HB, PAEP, PHLDA1, PPP1CA, PPP1CC, PPP1R15A, PPP1R15B, PPP1R1A, PPP1R2, PRKRA, PSMA2, PTPA, PUS10, RALGAPB, RALY, RBM45, RBM8A, RCN1, RIT2, RNASEL, RPL18,
RPL19, RPL35A, RPL39, RPS10, RPS17, RPS3A, RPS4X, RPS5, RPS6, RPS6KB1, SLC35A4, SLC38A2, SMOC1, SNORA72, SPIC, SPRR2A, SRF, SSB, STARD7, STRBP, SUGP2, TBL2, TDO2, TIA1, TIAL1,
TIPRL, TRMT61A, TRUB1, TSFM, UBE2D2, UTY, XBP1, XPOT
